GeneRIF Biological Term Annotations
Organism: Homo sapiens
Source: Harmonizome
Statements describing functions of genes distilled from biomedical publications

kir33: KCNJ9, NCAM1, NTRK2
polyphosphateprotein: GJA1, PRKCD
uninfluenced: DRD4, IFNG, IL6, TGM2, TNF
hrap1: TERF1, TERF2, TERF2IP, ZNF146
rs5744168: TLR5, TLR7
carboxyterminally: CPSF6, PRDX2
pstpip2: FNBP1, GATA1, LYN, PSTPIP2
  proline-serine-threonine phosphatase interacting protein 2.  (NCBI Entrez Gene Database, 9050)
lc3atg3: ATG7, MAP1LC3A, SQSTM1
hmgcs1: DBI, HMGCR, HMGCS1
  3-hydroxy-3-methylglutaryl-CoA synthase 1 (soluble).  (NCBI Entrez Gene Database, 3157)
copp: HMOX1, NR1D2
metastasectomy: BRAF, MET
cabp4: CABP4, CACNA1F, GABPA
  calcium binding protein 4. This gene encodes a member of the CABP family of calcium binding protein characterized by four EF-hand motifs. Mutations in this gene are associated with congenital stationary night blindness type 2B. Three transcript variants encoding two different isoforms have been found for this gene. [provided by RefSeq, Jul 2014] (NCBI Entrez Gene Database, 57010)
ralgdsmediated: NF2, RALGDS
checkup: ELN, IL18
rs13275170: DEFA6, DEFB1
elox3: ALOX12, ALOX12B, ALOXE3, NIPAL4, PPARA, TGM1
gbr1: GABBR1, GABBR2
tgfbr2875ga: TGFB1, TGFBR2
asun: INTS13, BICD2, CENPF
  asunder spermatogenesis regulator.  (NCBI Entrez Gene Database, 55726)
c6st1: CHST1, CHST11
fgf2deficient: FGF2, SOD1
reportletter: ITK, KRT1, SYK
pt1540m: FZD4, LRP5
stargazinlike: CACNG2, CACNG3, CACNG4
rhoap38: MAPK14, RHOA, NHERF1
mulelasu1: HUWE1, MCL1
huhntcp: PRKCE, SLC10A1
chanzymes: ZDHHC13, ZDHHC17
cissnare: PRKAA1, SNAP25
hdl7ndashc: APOA1, APOB
